microRNA set: regulation of glucose transmembrane transport (GO:0010827)
Species: Mus musculus
Database: miEAA, GO Annotations indirect mature

microRNAs (56):
- mmu-miR-105
- mmu-miR-10a-5p
- mmu-miR-10b-5p
- mmu-miR-129-1-3p
- mmu-miR-129-2-3p
- mmu-miR-136-5p
- mmu-miR-139-5p
- mmu-miR-150-5p
- mmu-miR-181a-5p
- mmu-miR-185-5p
- mmu-miR-186-5p
- mmu-miR-1896
- mmu-miR-1912-3p
- mmu-miR-1933-3p
- mmu-miR-1971
- mmu-miR-1981-5p
- mmu-miR-203-3p
- mmu-miR-223-3p
- mmu-miR-24-2-5p
- mmu-miR-24-3p
- mmu-miR-291a-3p
- mmu-miR-294-3p
- mmu-miR-295-3p
- mmu-miR-297a-5p
- mmu-miR-302a-3p
- mmu-miR-302b-3p
- mmu-miR-302d-3p
- mmu-miR-3064-5p
- mmu-miR-3074-2-3p
- mmu-miR-3085-3p
- mmu-miR-324-3p
- mmu-miR-339-5p
- mmu-miR-340-5p
- mmu-miR-3473a
- mmu-miR-425-5p
- mmu-miR-431-5p
- mmu-miR-466d-5p
- mmu-miR-466f-3p
- mmu-miR-466i-5p
- mmu-miR-466k
- mmu-miR-466l-5p
- mmu-miR-467f
- mmu-miR-5125
- mmu-miR-5127
- mmu-miR-5135
- mmu-miR-574-5p
- mmu-miR-669e-5p
- mmu-miR-669f-3p
- mmu-miR-677-5p
- mmu-miR-692
- mmu-miR-706
- mmu-miR-7a-1-3p
- mmu-miR-7a-2-3p
- mmu-miR-876-5p
- mmu-miR-882
- mmu-miR-9-5p
